microRNA set: regulation of mesoderm development (GO:2000380)
Species: Homo sapiens
Database: miEAA, GO Annotations indirect mature

microRNAs (5):
hsa-miR-32-5p, hsa-miR-505-3p, hsa-miR-26b-5p, hsa-miR-155-5p, hsa-miR-34a-5p
